Cell type: Lymphocyte cells, Multiple tissues
Species: Homo sapiens
Database: singleCellBase
Subtypes: ILC 3 cells
Papers: A Human cell atlas of fetal gene expression
Tissue: Multiple tissues

Markers, PMID 33184181 (4):
SORCS1 RORC KIT JMY
